Pseudomonas syringae pv. syringae B728a: curated Gene Ontology annotations
Source: UniProt-GOA
Evidence codes: EXP inferred from experiment; IEP expression pattern; ISS sequence or structural similarity

glycerol metabolic process (biological process, GO:0006071)
- glpK (Glycerol kinase): involved in, ISS

positive regulation of DNA-templated transcription (biological process, GO:0045893)
- Psyr_0054 (Transcriptional regulator AlgP N-terminal domain-containing protein): involved in, IEP PMID:15289569

cytoplasm (cellular component, GO:0005737)
- sdhE (FAD assembly factor SdhE): located in, ISS

periplasmic space (cellular component, GO:0042597)
- efeM (Iron uptake system component EfeM): located in, EXP PMID:20599727

plasma membrane (cellular component, GO:0005886)
- syfD (Probable syringafactin export ATP-binding/permease protein SyfD): located in, ISS
- pvdT (Pyoverdine export ATP-binding/permease protein PvdT): located in, ISS

deoxyribose-phosphate aldolase activity (molecular function, GO:0004139)
- deoC (Deoxyribose-phosphate aldolase): enables, EXP PMID:33677085

glycerol kinase activity (molecular function, GO:0004370)
- glpK: enables, ISS

homoserine O-succinyltransferase activity (molecular function, GO:0008899)
- metXS (Homoserine O-succinyltransferase): enables, EXP PMID:28581482

protein homodimerization activity (molecular function, GO:0042803)
- hemF (Oxygen-dependent coproporphyrinogen-III oxidase): enables, ISS

transaldolase activity (molecular function, GO:0004801)
- tal (Transaldolase): enables, ISS
